microRNA: hsa-miR-187-5p
Species: Homo sapiens
Database: DIANA-TarBase v9

Targets supported by HITS-CLIP (74):
- ALAS1 (5'-aminolevulinate synthase 1)
- AP1G1 (adaptor related protein complex 1 subunit gamma 1)
- APMAP (adipocyte plasma membrane associated protein)
- ARHGAP5 (Rho GTPase activating protein 5)
- ARL4C (ARF like GTPase 4C)
- BIRC2 (baculoviral IAP repeat containing 2)
- BIRC3 (baculoviral IAP repeat containing 3)
- BPTF (bromodomain PHD finger transcription factor)
- CAB39 (calcium binding protein 39)
- CAMKK2 (calcium/calmodulin dependent protein kinase kinase 2)
- CCSER1 (coiled-coil serine rich protein 1)
- CD46 (CD46 molecule)
- CDAN1 (codanin 1)
- CELA3A (chymotrypsin like elastase 3A)
- CHGB (chromogranin B)
- CNTN1 (contactin 1)
- CORO2B (coronin 2B)
- CSNK1A1 (casein kinase 1 alpha 1)
- DACH1 (dachshund family transcription factor 1)
- DDX3Y (DEAD-box helicase 3 Y-linked)
- DDX6 (DEAD-box helicase 6)
- EFNA1 (ephrin A1)
- EIF1 (eukaryotic translation initiation factor 1)
- ENSG00000273217
- ENSG00000282034
- EPAS1 (endothelial PAS domain protein 1)
- GNA13 (G protein subunit alpha 13)
- GTF2A2 (general transcription factor IIA subunit 2)
- HADHA (hydroxyacyl-CoA dehydrogenase trifunctional multienzyme complex subunit alpha)
- HDAC4 (histone deacetylase 4)
- HSPA6 (heat shock protein family A (Hsp70) member 6)
- IL4R (interleukin 4 receptor)
- IPO5 (importin 5)
- IPO8 (importin 8)
- KCNJ6 (potassium inwardly rectifying channel subfamily J member 6)
- MACF1 (microtubule actin crosslinking factor 1)
- MAPK7 (mitogen-activated protein kinase 7)
- MAPRE1 (microtubule associated protein RP/EB family member 1)
- MDN1 (midasin AAA ATPase 1)
- MSL1 (MSL complex subunit 1)
- MT-CYB (mitochondrially encoded cytochrome b)
- MT-ND5 (mitochondrially encoded NADH dehydrogenase 5)
- NMNAT2 (nicotinamide nucleotide adenylyltransferase 2)
- NPTX2 (neuronal pentraxin 2)
- PABPC1 (poly(A) binding protein cytoplasmic 1)
- PCSK1 (proprotein convertase subtilisin/kexin type 1)
- PER2 (period circadian regulator 2)
- PHC3 (polyhomeotic homolog 3)
- PHF20L1 (PHD finger protein 20 like 1)
- PPP2CB (protein phosphatase 2 catalytic subunit beta)
- PRSS1 (serine protease 1)
- PTEN (phosphatase and tensin homolog)
- PTPMT1 (protein tyrosine phosphatase mitochondrial 1)
- PTPN3 (protein tyrosine phosphatase non-receptor type 3)
- RAB5A (RAB5A, member RAS oncogene family)
- RAB5B (RAB5B, member RAS oncogene family)
- RAPGEF6 (Rap guanine nucleotide exchange factor 6)
- RGS16 (regulator of G protein signaling 16)
- RNGTT (RNA guanylyltransferase and 5'-phosphatase)
- SLC35F5 (solute carrier family 35 member F5)
- SMPD1 (sphingomyelin phosphodiesterase 1)
- SOWAHC (sosondowah ankyrin repeat domain family member C)
- SPART (spartin)
- SRCAP (Snf2 related CREBBP activator protein)
- STAT3 (signal transducer and activator of transcription 3)
- TTN (titin)
- UBR2 (ubiquitin protein ligase E3 component n-recognin 2)
- USP7 (ubiquitin specific peptidase 7)
- VPS13B (vacuolar protein sorting 13 homolog B)
- VWDE (von Willebrand factor D and EGF domains)
- YAP1 (Yes1 associated transcriptional regulator)
- ZBTB20 (zinc finger and BTB domain containing 20)
- ZBTB43 (zinc finger and BTB domain containing 43)
- ZC3H18 (zinc finger CCCH-type containing 18)

Targets supported by HITS-CLIP, PAR-CLIP (1):
- MARCHF6 (membrane associated ring-CH-type finger 6)

Targets supported by PAR-CLIP (18):
- ACVR2A (activin A receptor type 2A)
- CCP110 (centriolar coiled-coil protein 110)
- CNBP (CCHC-type zinc finger nucleic acid binding protein)
- CRKL (CRK like proto-oncogene, adaptor protein)
- FAM181B (family with sequence similarity 181 member B)
- FIGNL1 (fidgetin like 1)
- GCH1 (GTP cyclohydrolase 1)
- GLS (glutaminase)
- GSKIP (GSK3B interacting protein)
- HMGB2 (high mobility group box 2)
- NRAS (NRAS proto-oncogene, GTPase)
- PAPOLA (poly(A) polymerase alpha)
- PIGC (phosphatidylinositol glycan anchor biosynthesis class C)
- RAP2C (RAP2C, member of RAS oncogene family)
- SEC62 (SEC62 preprotein translocation factor)
- TCERG1 (transcription elongation regulator 1)
- U2SURP (U2 snRNP associated SURP domain containing)
- WEE1 (WEE1 G2 checkpoint kinase)
